Beta-oxidation of pristanoyl-CoA
Homo sapiens, Harmonizome dataset Reactome Pathways 2014

Link: http://www.reactome.org/PathwayBrowser/#/R-HSA-389887
Set type: pathway

Genes (8):
CROT, SCP2, AMACR, CRAT, ACOX3, ACOX2, ACOT8, HSD17B4
